microRNA: hsa-miR-185-5p (part 2 of 2)
Species: Homo sapiens
Database: DIANA-TarBase v9

Targets supported by HITS-CLIP, PAR-CLIP, continued:
SLC29A2, SLC2A1, SLC35A2, SLC35B2, SLC35H1, SLC38A1, SLC39A9, SLC44A2, SLC6A9, SLC7A11, SLC7A6, SLF2, SMARCA5, SMARCD1, SMARCD2, SMC2, SMG1, SMG7, SMIM19, SMURF1, SNRNP200, SNTB2, SNX12, SOAT1, SOCS4,
SOCS7, SOX12, SPARC, SPATA2, SPCS3, SPEN, SPIN1, SPPL3, SPRED2, SPRY2, SPTAN1, SPTBN1, SRCAP, SRRM2, SRSF1, SRSF9, SSX2IP, STAM, STAMBP, STARD4, STAU1, STIM1, STIM2, STIP1, STK39,
STK4, STK40, STOM, STT3A, STXBP1, SUPT16H, SUSD6, SUZ12, SYNGAP1, SYNJ1, TAB3, TANC2, TAOK1, TBC1D14, TBC1D15, TBL1XR1, TBX3, TCF12, TCF4, TEAD1, TET2, TET3, TEX10, TEX2, TGFBR1,
TGFBR2, TGOLN2, THAP7, THBS1, TJP1, TLK1, TLNRD1, TM9SF3, TMED2, TMED9, TMEM109, TMEM127, TMEM131, TMEM185B, TMEM214, TMEM248, TMPO, TMTC2, TNFAIP3, TNFRSF10B, TNFRSF21, TNPO1, TNRC6B, TNRC6C, TOMM70,
TOPBP1, TP53INP1, TPM4, TPR, TRAPPC1, TRAPPC10, TRIM32, TRIM33, TRIM66, TRIO, TRPC4AP, TSC22D3, TSG101, TSHZ1, TSPYL5, TTBK2, TTC28, TUBA1B, TUBGCP4, TULP4, TUT7, TXLNG, UAP1, UBA52, UBA6,
UBAC2, UBAP1, UBAP2, UBAP2L, UBE2E1, UBE2H, UBE2R2, UBE4A, UBE4B, UBN1, UBN2, UBR4, UBR5, UBXN7, UCP2, UGCG, UHMK1, UHRF2, USO1, USP1, USP22, USP24, USP31, USP38, USP48,
USP6NL, VPS13C, VPS45, VPS4B, VPS54, WAC, WASF2, WDFY3, WDR45B, WDR75, WEE1, WIPF2, WNK1, XBP1, XIAP, XPO5, XPO6, XPO7, XRCC5, XRN1, YIPF1, YIPF3, YLPM1, YOD1, YTHDF3,
YWHAB, YWHAG, YWHAH, ZBED6, ZBTB20, ZBTB34, ZBTB4, ZBTB41, ZBTB43, ZFHX3, ZFHX4, ZFP36L1, ZFP36L2, ZFP91, ZFR, ZFYVE26, ZFYVE27, ZFYVE9, ZKSCAN1, ZMYM3, ZMYM4, ZMYND8, ZNF106, ZNF24, ZNF264,
ZNF346, ZNF451, ZYX, ZZZ3

Targets supported by HITS-CLIP, PAR-CLIP, qCLASH (33):
ABL2, ACTN4, ADNP, ASPM, B4GALT1, BLTP2, CLTC, DIAPH1, EEF1G, EMC10, FBXO21, FOXO3, FTL, HIPK2, HMGA2, LPCAT3, MED13L, MED14, MT-ND1, MT-ND4, NCKAP1, NHLRC2, OPA1, PANK3, PHC3,
PHF12, PHLDA1, PPME1, RPN2, SCD, SP1, TAF1, VEZF1

Targets supported by HITS-CLIP, qCLASH (19):
- AMOTL2 (angiomotin like 2)
- AP3D1 (adaptor related protein complex 3 subunit delta 1)
- ARPC4 (actin related protein 2/3 complex subunit 4)
- BCL2L13 (BCL2 like 13)
- EMC7 (ER membrane protein complex subunit 7)
- ITPK1 (inositol-tetrakisphosphate 1-kinase)
- MAPKAPK2 (MAPK activated protein kinase 2)
- MAST2 (microtubule associated serine/threonine kinase 2)
- MLLT6 (MLLT6, PHD finger containing)
- MTCH2 (mitochondrial carrier 2)
- MYC (MYC proto-oncogene, bHLH transcription factor)
- NRDC (nardilysin convertase)
- OSTF1 (osteoclast stimulating factor 1)
- PPP2R2D (protein phosphatase 2 regulatory subunit Bdelta)
- RTTN (rotatin)
- TBC1D20 (TBC1 domain family member 20)
- TGFBI (transforming growth factor beta induced)
- UBA3 (ubiquitin like modifier activating enzyme 3)
- VSIG10 (V-set and immunoglobulin domain containing 10)

Targets supported by Luciferase Reporter Assay (4):
- AQP3 (aquaporin 3 (Gill blood group))
- ALOX12B (arachidonate 12-lipoxygenase, 12R type)
- CASP14 (caspase 14)
- SREBF1 (sterol regulatory element binding transcription factor 1)

Targets supported by Luciferase Reporter Assay, PAR-CLIP, Western Blot, qPCR (1):
- SCARB1 (scavenger receptor class B member 1)

Targets supported by PAR-CLIP (1669):
AAAS AAR2 ABCA3 ABCC5 ABCF3 ABHD14B ABHD17B ABI1 ACIN1 ACOX1 ACP2 ACTB ACTR1A ACTR5 ACYP1 ADAMTS1 ADAMTS15 ADAR ADGRA2 ADGRL2 ADIPOR2 ADM ADPGK ADRM1 AEBP2
AFF1 AFG3L2 AFTPH AGAP3 AGO3 AGPAT4 AHCY AHCYL2 AHNAK AHR AICDA AIFM2 AJUBA AKIRIN1 ALAS1 ALCAM ALDH1A3 ALDH1B1 ALDH9A1 ALDOC ALG11 ALG2 ALMS1 AMER1 AMMECR1
AMZ2 ANAPC15 ANAPC5 ANKRA2 ANKRD11 ANKRD13C ANKRD13D ANKRD28 ANKRD31 ANKRD40 ANKRD42 ANKRD49 ANKS1A ANO6 ANP32B AOC2 AP1G1 AP2M1 APBB1 APEX2 APIP APLP2 APOL1 APOOL AR
ARCN1 ARHGAP35 ARHGAP5 ARHGEF11 ARHGEF2 ARHGEF25 ARHGEF4 ARHGEF40 ARID3B ARID4B ARL2 ARL6 ARNT ARPC2 ARPC3 ARPC5L ARRB1 ARRB2 ARV1 ASAP2 ASF1A ASF1B ASPH ASS1 ASXL2
ATAD2 ATF4 ATF7 ATG3 ATG9A ATP13A2 ATP1A3 ATP5F1B ATP5F1C ATP5MC2 ATP6V0D1 ATP6V1B2 ATP6V1D ATP8A1 ATXN10 AUTS2 AXIN1 AXL B2M B3GALT5 B4GALT5 BACE2 BACH1 BAG1 BAG4
BAG6 BAP1 BASP1 BBX BCDIN3D BCL10 BCL11A BCL3 BCL7B BCL9L BCOR BEND4 BFAR BKGD BLCAP BLOC1S3 BMP1 BMP2K BMPR1A BNC2 BNIP2 BRAF BRD10 BRI3BP BRMS1L
BTBD10 BTBD2 BTF3 BTF3L4 BTG1 BUB1B BUD13 BZW1 BZW2 C14orf119 C1GALT1 C1QTNF1 C1QTNF3 C2CD2L C6orf136 CACNA1A CACNB4 CAD CADM1 CADM4 CALD1 CALHM2 CALR CANT1 CAPRIN1
CAPZA2 CARD10 CARNMT1 CASC3 CASP10 CASP2 CASP3 CBFA2T2 CBLB CBX1 CCDC117 CCDC25 CCDC43 CCDC6 CCDC85C CCDC88A CCDC97 CCN1 CCN3 CCNE2 CCNG1 CCNT2 CCR5 CCR6 CCSAP
CCT3 CD274 CD276 CD37 CD44 CD53 CD59 CD80 CDC25B CDC34 CDC37 CDC42EP3 CDC42EP4 CDC42SE1 CDC50A CDCA3 CDCP1 CDH1 CDH2 CDIN1 CDK13 CDK19 CDKL5 CDKN1A CDKN2A
CDKN2C CDR2 CEBPG CELF2 CEMIP2 CENPN CEP104 CEP170B CEP192 CEP44 CEP55 CERK CERS2 CERT1 CGRRF1 CHAMP1 CHD4 CHD8 CHKA CHPF CIP2A CKAP2 CKAP2L CLCC1 CLCF1
CLDN11 CLDND1 CLIC1 CLIC4 CLIP3 CLN6 CLSPN CLUH CNN2 CNNM4 CNOT1 CNOT8 COG1 COG4 COIL COL1A1 COL1A2 COMMD2 COPA COPE COPZ1 COTL1 COX10 COX7C CPNE1
CPSF7 CPT1A CR2 CRAMP1 CRCP CREB3L2 CREBRF CRK CRLF3 CSNK1G3 CSNK2A2 CSNK2A3 CSRNP1 CTC1 CTNNA1 CTNNBL1 CTU2 CUEDC1 CUL3 CUX1 CWC15 CXCL8 CXXC4 CYB5R1 CYP2S1
CYREN DAAM1 DAB2 DAB2IP DAD1 DAZAP1 DAZAP2 DBF4B DCAF13 DCAF16 DCAF7 DCHS1 DCK DCLRE1A DCLRE1B DCP1A DCTD DCTN5 DCUN1D3 DDB1 DDI2 DDIT4 DDX17 DDX18 DDX3X
DDX51 DDX60L DENND11 DENND2D DEPDC5 DESI2 DGKH DGUOK DHCR24 DHDDS DHRSX DHX15 DHX8 DHX9 DIS3L DLG4 DLX2 DMD DNAAF9 DNAJB12 DNAJB2 DNAJB9 DNAJC14 DNAJC16 DNAJC24
DNAJC5 DNM2 DNMT1 DOT1L DPF2 DPY19L4 DPYSL2 DR1 DRAM1 DSE DSTYK DTL DTWD2 DUSP14 DUSP2 DUSP28 DUSP4 DYRK1A DYRK1B E2F1 E2F3 EAF1 ECE1 ECH1 EEA1
EEF1A1 EEIG1 EFCAB14 EFNA3 EFNB1 EFNB2 EGFR EHMT1 EI24 EIF2AK3 EIF3C EIF3CL EIF3D EIF3I EIF4A1 EIF4B EIF4EBP2 EIF5 ELAVL1 ELF2 ELFN2 ELMO1 ELOA ELOVL1 ELP4
EMC1 ENSA ENSG00000204422 ENSG00000260272 ENSG00000270299 EOLA1 EPB41 EPB41L1 EPB41L2 EPB41L4A EPC1 EPHA2 EPM2AIP1 EPN1 EPRS1 ERC1 ERCC3 ERCC6L ERH ERO1A ERP29 ESCO2 ESR1 ESRP1 ESRRA
ETAA1 ETV3 EVA1C EVI5 EXOC8 EXOSC10 EXPH5 EXT2 EYA3 FADS2 FAM111A FAM117A FAM120C FAM133B FAM13B FAM162A FAM171B FAM222B FAM53C FARP2 FARSA FARSB FAS FASN FASTKD4
FBL FBLN5 FBXL17 FBXO11 FBXO31 FBXO32 FBXO46 FBXO5 FBXO8 FBXW7 FCHSD2 FCRLA FERRY3 FGF2 FGF21 FGFBP2 FGFRL1 FIGN FKBP11 FKBP4 FLNB FNBP1 FNIP1 FOCAD FOSL2
FOXA1 FOXC1 FOXJ3 FOXM1 FOXO1 FOXRED2 FPGS FRK FRMD3 FRS2 FRS3 FSCN1 FSTL5 FTO FXYD5 FYCO1 G3BP2 GABARAPL2 GADD45GIP1 GAK GAL GALNT10 GALNT6 GANAB GAS2L3
GATM GBA2 GCHFR GCLC GCLM GCNT2 GDE1 GFM1 GGA1 GGA3 GHITM GIGYF1 GINM1 GINS1 GIPC1 GJB3 GLCE GLI3 GLIS3 GLMP GLS GLUL GLYR1 GMDS GMPPA
GMPPB GNAL GNAS GNB1 GNL3L GNPDA2 GOLGB1 GOLPH3L GOPC GOSR2 GOT2 GPAT4 GPATCH3 GPCPD1 GPN2 GPRC5A GPT2 GRAMD1A GRHL1 GRIK2 GRIP1 GRK3 GRN GSTK1 GTF2A1
GTF3C1 GTF3C5 GULP1 H1-0 H2AC12 H2AC17 H2AC4 H2BC15 H3C14 HACD3 HAT1 HAUS3 HAUS5 HCFC1 HDAC1 HDAC2 HDGF HDLBP HEATR6 HECTD3 HECTD4 HECW2 HELB HERC4 HERC5
HGF HINT1 HIST2H2AA4 HLA-A HLA-DQA1 HMCN1 HMGCS1 HMOX1 HNRNPA2B1 HNRNPH1 HNRNPH3 HNRNPR HOMER2 HOMEZ HOXA3 HOXA5 HOXA9 HOXC8 HOXD9 HPSE2 HR HSP90AB1 HSPA5 HSPB1 HSPB8
HYCC1 ICE1 ICOSLG ID4 IDH1 IDI1 IFFO2 IFI44L IFIT5 IGF1R IGFBP3 IKZF5 IL1A IL2RB ILF2 ILF3 IMMT INCENP ING3 ING4 INHBE INPP5A INPP5K INPPL1 INTS4
INTS6 INTS6L INTS7 IP6K2 IPMK IPO9 IQSEC1 IRF2BP1 IRF4 IRS1 ISOC1 ITFG2 ITGB4 ITGB5 ITGB8 ITPRIPL1 JADE1 JADE3 JKAMP JMJD1C JUN KANSL1L KAT5 KCMF1 KCNK6
KCNN3 KCTD15 KCTD5 KDELR3 KDM5C KDM6A KHNYN KHSRP KIAA0040 KIAA1191 KIAA2013 KIF18B KIF20A KIF2C KIF3B KLC2 KLF5 KLF7 KLHL15 KLHL24 KLHL42 KLHL8 KLHL9 KMT2E KNL1
KPNA2 KPNA4 KPNA6 KRAS KRIT1 KRT10-AS1 KYNU LACTB2 LAMA3 LAMB3 LARP4 LASP1 LATS2 LCP1 LDAH LDOC1 LEMD3 LEPR LGALS3BP LGALSL LGR4 LHX2 LIF LIMD1 LIMS1
LIN28B LIN52 LINS1 LMAN2L LMNA LMNB2 LMO3 LMTK2 LOC112694756 LOC128125816 LOC128125822 LPGAT1 LPP LPXN LRP10 LRP6 LRP8 LRRC14 LRRC8B LTA4H LUC7L2 LUM LVRN LY9 LYPLA1
LYPLA2 LYRM4 LYRM7 LYSMD1 LZIC MACC1 MAFG MAGEC1 MAGT1 MAL2 MALT1 MAN1A1 MAN2B1 MAN2C1 MANBAL MAP2K7 MAP3K2 MAP3K20 MAP3K21 MAP3K8 MAP4 MAP4K2 MAPK3 MAPK7 MAPRE3
MARCHF2 MARCHF7 MARCKS MARK1 MARK4 MAVS MAX MBD1 MBD2 MBD4 MBOAT7 MBP MBTD1 MCFD2 MCM5 MCM7 MCUR1 MDC1 MDM2 MEA1 MEAF6 MECP2 MED19 MED26 MED6
MED9 MEF2B MEF2D MEPCE MET METAP1D METTL9 MEX3A MFAP3 MFN2 MFSD6 MIB1 MICAL3 MICALL1 MICB MID1 MIDN MIEN1 MIER1 MKI67 MKRN1 MLF2 MLH1 MLST8 MLXIP
MNT MOB3B MOGS MPEG1 MPZL3 MR1 MRM1 MRPL15 MRPL34 MRPL35 MRPL36 MRPL38 MRPL50 MRPL53 MRPS2 MRPS21 MRPS30 MRPS9 MRTFB MSH5 MTAP MTCH1 MTDH MTERF3 MTHFR
MTMR12 MTMR14 MTMR6 MTOR MTRR MUC5B MVP MX2 MYBBP1A MYH14 MYL6 MYO10 MYO18A MYO1D MYO1E MYO5B MZB1 N4BP1 NAA15 NAA60 NACC2 NADK NAPEPLD NAXE NBEAL2
NBN NBR1 NCAPG NCAPH NCBP2 NCLN NCSTN NDST1 NDST2 NDST3 NDUFA13 NDUFAF5 NDUFB11 NDUFB4 NDUFB9 NDUFV1 NEFH NEIL3 NEK2 NELFE NETO2 NFATC2 NFIB NFRKB NFYC
NHERF2 NHLRC3 NHSL1 NHSL3 NIBAN2 NIP7 NISCH NKRF NLK NME1-NME2 NOCT NOL9 NONO NOP10 NOTCH3 NPAT NPC2 NPR3 NR1D2 NR2C2 NR2F2 NR3C2 NR4A3 NR6A1 NRAS
NREP NRROS NSD3 NSF NSFL1C NSMCE1 NSUN2 NSUN4 NTRK2 NUAK2 NUCLEOLIN NUDT3 NUMA1 NUP155 NUP160 NUP210 NUP214 NUP50 NUP58 NUP62 NXPE3 OASL OAZ1 OBSL1 OCRL
ODF2 OGG1 OMA1 ONECUT2 ORC1 OS9 OSER1 OTUB1 OTUD4 OXR1 OXSM P2RY10 P2RY2 P4HB PABIR1 PABIR2 PABPC1L PABPC3 PACSIN2 PAFAH1B1 PAG1 PALM2 PALS1 PANK4 PAQR3
PAQR8 PARP1 PATZ1 PAX9 PBK PBX1 PBX2 PCBD1 PCBP4 PCDH17 PCDH18 PCDHA9 PCGF2 PCGF3 PCOLCE PCYOX1 PDE4B PDK3 PDLIM1 PDLIM7 PDP2 PDPR PDXK PEA15 PEBP1
PEF1 PEX2 PEX26 PFAS PFDN2 PFKM PGAM5 PGK1 PGP PGS1 PHC2 PHF20L1 PHF21A PHGDH PHLDA3 PI4KB PICALM PIK3C2B PIK3CG PIK3R1 PIK3R5 PIP4K2B PIP5K1C PITPNB PITX1
PKP3 PLA1A PLA2R1 PLAC8 PLAU PLAUR PLCD3 PLEKHA2 PLEKHA8 PLEKHM3 PLEKHO2 PLPP3 PMEPA1 PNOC POFUT2 POGK POGLUT3 POLDIP2 POLE3 POLK POLR1D POLR2A POLR2C POLR2K POM121
POM121C POU2AF1 POU2F2 PPARA PPARD PPFIA1 PPHLN1 PPIF PPP1R11 PPP1R12B PPP1R2 PPP1R2B PPP1R3A PPP1R3B PPP1R8 PPP2R1A PPP2R2A PPP3R1 PPP4R3A PPP4R3B PPTC7 PQBP1 PRAME PRC1 PRCC
PRIM1 PRKAB1 PRKAB2 PRKAR1A PRKCSH PRKX PRMT1 PRMT5 PROK2 PROP1 PRPF40A PRR12 PRR3 PRSS22 PSAT1 PSMA4 PSMA6 PSMD14 PSMD3 PSME3 PSME4 PSRC1 PTDSS1 PTDSS2 PTGES3
PTGS2 PTMA PTPA PTPN1 PTPN11 PTPRA PUS7L PWP2 PWWP2A PXDC1 PXN PYCR1 PYGB QKI QTRT2 R3HDM4 RAB10 RAB11A RAB11FIP2 RAB11FIP5 RAB12 RAB14 RAB1A RAB1B RAB35
RAB3D RAB5C RABGGTA RAC1 RACK1 RAD18 RAD21 RALY RANBP1 RANBP6 RAP1B RAPGEF2 RAPH1 RASL10B RASSF4 RASSF5 RBBP8 RBM15B RBM22 RBM26 RBM28 RBM38 RBM41 RBPJ RCE1
RCN2 RDX REEP3 REL REPIN1 RERE RETREG2 REV3L REXO1 RFC3 RGS14 RHNO1 RHOF RITA1 RMND5A RNASEH2A RNF10 RNF111 RNF125 RNF166 RNF168 RNF181 RNF24 RNF26 RNF38
RNF44 RPA1 RPAP1 RPL11 RPL7L1 RPLP1 RPN1 RPRD1B RPS21 RPS29 RPS4X RPS9 RRM1 RRM2 RRM2B RSAD2 RSL24D1 RTL8A RTN2 RTN3 RTN4IP1 RUSF1 RXRB S100A11 S100A16
S1PR3 SACK1H SACS SALL4 SAMD10 SAMD9 SAMHD1 SAP130 SBF2 SBNO2 SCAF1 SCAP SCARA3 SCD5 SCRN3 SDHC SEC23B SEC23IP SEC24D SECISBP2 SELENOF SELENOI SEMA3F SEMA4D SENP1
SENP3 SEPTIN6 SEPTIN9 SERPINB5 SERPINB6 SERPINB8 SERTAD2 SESTD1 SETD1B SETD7 SF3A3 SF3B3 SFPQ SFXN1 SGK1 SH3BP2 SH3BP4 SH3GLB2 SH3PXD2A SHANK2 SHB SHC1 SIGMAR1 SIK2 SIKE1
SINHCAF SIPA1L3 SIRPA SIRT1 SKIL SLC15A4 SLC16A7 SLC19A1 SLC1A5 SLC25A22 SLC25A25 SLC25A3 SLC25A36 SLC25A37 SLC25A39 SLC25A44 SLC26A6 SLC2A14 SLC30A7 SLC35A4 SLC35B1 SLC35C1 SLC35E1 SLC35E2B SLC35F2
SLC35F5 SLC36A1 SLC37A4 SLC38A12 SLC38A5 SLC38A7 SLC38A9 SLC39A10 SLC39A3 SLC39A6 SLC41A1 SLC43A3 SLC48A1 SLC4A2 SLC4A7 SLC50A1 SLC5A3 SLC5A6 SLC61A1 SLC6A6 SLC7A1 SLC7A5 SLC9A6 SLCO5A1 SMAP1
SMARCA2 SMARCAD1 SMCO4 SMG8 SMIM32 SMPD4 SNAP47 SNF8 SNN SNX1 SNX11 SOCS3 SON SORBS3 SORL1 SOS1 SOX4 SOX7 SP2 SP4 SPINDOC SPOCK2 SPOPL SPRING1 SPRYD3
SQSTM1 SRC SRGAP2C SRGN SRM SRMS SRP72 SRPRA SRPX2 SRRM1 SRSF10 SRSF2 SRSF4 SRSF6 SS18L1 SSR2 SSR3 SSRP1 ST14 ST3GAL1 ST3GAL2 ST8SIA4 STARD13 STARD3 STARD7
STAT2 STAU2 STC2 STK10 STK26 STK35 STMN3 STMP1 STOML3 STRIP2 STRN STRN3 STRN4 STX11 STX12 STX16 STX5 STX6 STYX STYXL1 SUGP2 SUMO1 SUPT4H1 SUPT5H SUPV3L1
SWAP70 SYNCRIP SYNGR1 SYNGR3 SYNJ2 SYPL1 SYT11 SYT3 SYT7 SYVN1 TAB2 TADA1 TAF10 TAF1C TAF5L TAGAP TAGLN2 TAOK3 TAPBP TARDBP TASOR TASOR2 TBC1D10B TBC1D12 TBC1D13
TBC1D17 TBC1D22B TBC1D4 TBC1D5 TBC1D9 TBC1D9B TBCEL TC2N TCEANC TCF20 TCF3 TCIRG1 TCTN3 TECR TENM4 TENT5C TFDP1 TFDP2 TFRC TGFBR3 TGFBRAP1 TGIF1 THAP6 THOC6 THYN1
TIAL1 TICAM1 TIGAR TIMM10B TIMM8B TIMM9 TIMP2 TKT TLE3 TLN1 TM2D1 TM9SF2 TMA7 TMBIM6 TMC4 TMCC1 TMCO6 TMEM107 TMEM135 TMEM138 TMEM164 TMEM170A TMEM170B TMEM201 TMEM209
TMEM219 TMEM243 TMEM245 TMEM25 TMEM258 TMEM259 TMEM260 TMEM267 TMEM41A TMEM43 TMEM50B TMEM54 TMEM59 TMEM62 TMEM94 TMEM97 TMF1 TMX4 TNF TNFAIP1 TNKS TNPO2 TNRC18 TNS1 TOB1
TOLLIP TOMM22 TONSL TOP6BL TOPORS TP53 TP53I11 TPCN1 TPD52L2 TPST1 TPX2 TRAF3 TRAM1 TRAPPC12 TRAPPC14 TRIM25 TRIM37 TRIM4 TRIM46 TRIM56 TRIM58 TRIM65 TRIP10 TRIP6 TRIR
TRPM7 TRPS1 TSC2 TSC22D1 TSC22D4 TSN TSPAN14 TSPAN17 TSPAN31 TSPOAP1 TSR1 TST TTC5 TTI1 TTLL12 TTLL4 TTLL5 TTPAL TTYH3 TUBA1C TUBAL3 TUBB TUBB4B TUBD1 TUBGCP2
TUFT1 TXNDC5 TXNRD1 TYSND1 UACA UBA1 UBALD1 UBE2A UBE2D3 UBE2T UBE2Z UBIAD1 UBL5 UBL7 UBP1 UBQLN2 UBQLN4 UBTF UBXN6 UMAD1 UNC13C UNG UPF1 UPP1 UQCRFS1
URB2 URGCP-MRPS24 USF3 USP19 USP2 USP21 USP25 USP28 USP3 USP33 USP36 USP37 USP40 USP44 USP9X USPL1 UTP14A UTP23 UTP25 VANGL1 VAPA VARS1 VASH2 VCAN VCPIP1
VDR VKORC1L1 VMP1 VPS25 VPS36 VPS39 VPS41 VPS52 VRK3 VTA1 VTI1B WAPL WASHC5 WASL WBP11 WBP2 WDR20 WDR35 WDR36 WDR81 WDR82 WFS1 WIZ WRAP73 WTAP
WWC1 WWTR1 XAF1 XK XPO4 XPOT XRRA1 XTBD1 YAE1 YARS1 YEATS2 YIPF6 YTHDF2 YY1 ZBED1 ZBED3 ZBED4 ZBTB10 ZBTB11 ZBTB21 ZBTB22 ZBTB26 ZBTB3 ZBTB35 ZBTB45
ZBTB6 ZBTB7A ZC3H12C ZC3H13 ZC3H15 ZC3H7B ZCCHC17 ZCCHC2 ZDHHC3 ZEB1 ZFC3H1 ZFP14 ZFP36 ZFX ZGRF1 ZHX1 ZIC2 ZMAT2 ZMAT3 ZNF100 ZNF107 ZNF121 ZNF143 ZNF2 ZNF208
ZNF217 ZNF253 ZNF263 ZNF282 ZNF318 ZNF335 ZNF362 ZNF37A ZNF444 ZNF460 ZNF468 ZNF473 ZNF496 ZNF526 ZNF532 ZNF544 ZNF567 ZNF576 ZNF586 ZNF589 ZNF606 ZNF609 ZNF614 ZNF619 ZNF664
ZNF677 ZNF678 ZNF689 ZNF700 ZNF738 ZNF740 ZNF800 ZNF805 ZNF827 ZNF850 ZNF91 ZNF92 ZNFX1 ZNRD2 ZSCAN12 ZSCAN22 ZUP1 ZWILCH ZYG11B

Targets supported by PAR-CLIP, qCLASH (25):
- BHLHE40 (basic helix-loop-helix family member e40)
- CDH3 (cadherin 3)
- EFNA1 (ephrin A1)
- FBRSL1 (fibrosin like 1)
- FBXO28 (F-box protein 28)
- FLNA (filamin A)
- FOXK2 (forkhead box K2)
- HOXA13 (homeobox A13)
- LAMA5 (laminin subunit alpha 5)
- MARS1 (methionyl-tRNA synthetase 1)
- MICAL2 (microtubule associated monooxygenase, calponin and LIM domain containing 2)
- MT-CYB (mitochondrially encoded cytochrome b)
- MT-ND2 (mitochondrially encoded NADH dehydrogenase 2)
- MT-ND5 (mitochondrially encoded NADH dehydrogenase 5)
- PNPLA2 (patatin like domain 2, triacylglycerol lipase)
- RIMOC1 (RAB7A interacting MON1-CCZ1 complex subunit 1)
- RPS23 (ribosomal protein S23)
- SDC2 (syndecan 2)
- SESN2 (sestrin 2)
- SMAD3 (SMAD family member 3)
- STXBP2 (syntaxin binding protein 2)
- TADA2B (transcriptional adaptor 2B)
- TCOF1 (treacle ribosome biogenesis factor 1)
- TMED10 (transmembrane p24 trafficking protein 10)
- ZNF12 (zinc finger protein 12)

Targets supported by qCLASH (44):
- ABCD3 (ATP binding cassette subfamily D member 3)
- ANKRD33B (ankyrin repeat domain 33B)
- APEX1 (apurinic/apyrimidinic endodeoxyribonuclease 1)
- ATP6V0E1 (ATPase H+ transporting V0 subunit e1)
- BIRC5 (baculoviral IAP repeat containing 5)
- CASP8 (caspase 8)
- CHAC1 (ChaC glutathione specific gamma-glutamylcyclotransferase 1)
- CYTH1 (cytohesin 1)
- ENSG00000167774
- FOSL1 (FOS like 1, AP-1 transcription factor subunit)
- GNAI3 (G protein subunit alpha i3)
- GNS (glucosamine (N-acetyl)-6-sulfatase)
- GPAT3 (glycerol-3-phosphate acyltransferase 3)
- GPHN (gephyrin)
- HIC1 (HIC ZBTB transcriptional repressor 1)
- IER3 (immediate early response 3)
- IRS2 (insulin receptor substrate 2)
- KLK4 (kallikrein related peptidase 4)
- LANCL2 (LanC like glutathione S-transferase 2)
- LPIN1 (lipin 1)
- LRRK1 (leucine rich repeat kinase 1)
- MT-ATP6 (mitochondrially encoded ATP synthase 6)
- MT-CO2 (mitochondrially encoded cytochrome c oxidase II)
- MYB (MYB proto-oncogene, transcription factor)
- NOS1AP (nitric oxide synthase 1 adaptor protein)
- PLEKHA5 (pleckstrin homology domain containing A5)
- PPIAL4G (peptidylprolyl isomerase A like 4G)
- PTAR1 (protein prenyltransferase alpha subunit repeat containing 1)
- PTPN12 (protein tyrosine phosphatase non-receptor type 12)
- RABL6 (RAB, member RAS oncogene family like 6)
- RPL13A (ribosomal protein L13a)
- RPL23 (ribosomal protein L23)
- RPL8 (ribosomal protein L8)
- RTF1 (RTF1 homolog, Paf1/RNA polymerase II complex component)
- SAMD12 (sterile alpha motif domain containing 12)
- SDHD (succinate dehydrogenase complex subunit D)
- SYNGR2 (synaptogyrin 2)
- TLE5 (TLE family member 5, transcriptional modulator)
- TM9SF4 (transmembrane 9 superfamily member 4)
- TMSB10 (thymosin beta 10)
- TMSB4X (thymosin beta 4 X-linked)
- TTLL11 (tubulin tyrosine ligase like 11)
- VIM (vimentin)
- WDR59 (WD repeat domain 59)
